negative regulation of branching involved in lung morphogenesis
Macaca mulatta, Gene Ontology annotations

Any process that decreases the rate, frequency, or extent of the process in which a highly ordered sequence of patterning events generates the branched structures of the lung, consisting of reiterated combinations of bud outgrowth, elongation, and dichotomous subdivision of terminal units.

Identifier: GO:0061048
Parent terms: is a negative regulation of multicellular organismal process; is a regulation of branching involved in lung morphogenesis; is a negative regulation of morphogenesis of an epithelium
Regulates: negatively regulates epithelial tube branching involved in lung morphogenesis
Aspect: biological process
Evidence codes: IEA electronic annotation

Genes annotated directly (1):
- TNF (tumor necrosis factor): involved in, IEA
